Gene set: HP_GLUCOSE_INTOLERANCE
Species: Homo sapiens
Database: MSigDB 2026.2.Hs, Human Phenotype Ontology
Description: Glucose intolerance. Glucose intolerance (GI) can be defined as dysglycemia that comprises both prediabetes and diabetes. It includes the conditions of impaired fasting glucose (IFG) and impaired glucose tolerance (IGT) and diabetes mellitus (DM). [PMID:29763085]
Exact source: HP:0001952

Members (406):
ABCB4, ABCC8, ACBD6, ACD, ADA2, ADAR, ADIPOQ, ADRA2A, AEBP1, AGPAT2, AIP, AIRE, AKT2, ALAS2, ALMS1, AMACR, APOA5, APOE, APPL1, AR, ARHGEF15, ARL6, ARMC5, ATM, ATRX,
BAZ1B, BBIP1, BBS1, BBS10, BBS12, BBS2, BBS4, BBS5, BBS7, BBS9, BLK, BLM, BMP2, BMP6, BRAF, BRCA1, BRCA2, BSCL2, BUD23, CARS1, CASR, CAT, CAV1, CBLB, CCDC28B,
CD274, CDH23, CDKN2A, CEL, CELA2A, CEP19, CEP290, CFAP418, CFTR, CIDEC, CISD2, CLCNKB, CLIP2, CNBP, CNOT1, CORIN, COX18, CP, CPA1, CPE, CTC1, CTLA4, CTNNB1, CTNS, CTRC,
CYP19A1, DCAF17, DKC1, DLK1, DMXL2, DNAJC21, DNAJC3, DNAJC30, DNASE2, DNM1L, DNMT1, DUT, DYRK1B, EDA, EDA2R, EFL1, EIF2AK3, EIF2S3, EIF4H, ELMO2, ELN, ENPP1, ESR1, FBN1, FDXR,
FKBP6, FLT1, FOXC2, FOXP1, FOXP3, FOXRED1, FXN, GATA3, GATA6, GCGR, GCK, GFM2, GJA1, GJB3, GJB4, GLIS3, GLRX5, GNAS, GOSR2, GPD2, GPR101, GPR35, GTF2I, GTF2IRD1, GTF2IRD2,
GUK1, GYG1, HAMP, HBB, HERC2, HFE, HJV, HLA-DQA1, HLA-DQB1, HLA-DRB1, HMGA1, HMGA2, HNF1A, HNF1B, HNF4A, HR, HSPB8, HYMAI, IARS1, IER3IP1, IFIH1, IFT172, IFT27, IFT74, IGF1R,
IGF2BP2, IGHG2, IGKC, IL18BP, IL2RA, IL6, INS, INSR, IRS1, IRS2, ITCH, KCNJ11, KCTD1, KDM1A, KDSR, KLF11, KRAS, LAMB1, LEMD3, LEP, LEPR, LHX1, LIG4, LIMK1, LIPC,
LIPE, LMF1, LMNA, LMNB2, LRBA, LRP6, LSM11, LZTFL1, MAFA, MAGEL2, MANF, MAPK8IP1, MC4R, MEF2A, MEG3, MEN1, METTL27, MIA3, MICU1, MKKS, MKRN3, MKS1, MLXIPL, MMP14, MMP2,
MOG, MPV17, MST1, MT-ATP6, MT-ATP8, MT-CO1, MT-CO2, MT-CO3, MT-CYB, MT-ND1, MT-ND2, MT-ND3, MT-ND4, MT-ND5, MT-ND6, MT-TC, MT-TE, MT-TF, MT-TH, MT-TK, MT-TL1, MT-TL2, MT-TQ, MT-TS1, MT-TS2,
MT-TV, MT-TW, MTNR1B, MTX2, NAF1, NCF1, NDN, NDP, NDUFA1, NDUFA11, NDUFA6, NDUFA9, NDUFAF1, NDUFAF2, NDUFAF3, NDUFAF4, NDUFAF5, NDUFAF8, NDUFB10, NDUFB11, NDUFB3, NDUFB9, NDUFS1, NDUFS2, NDUFS3,
NDUFS4, NDUFS6, NDUFS7, NDUFS8, NDUFV1, NDUFV2, NEK8, NEUROD1, NEUROG3, NHP2, NOP10, NOTCH3, NPAP1, NPHP1, NPHP3, NPM1, NR3C1, NSD1, NSMCE2, NUBPL, OCA2, OPA1, PALB2, PALLD, PARN,
PAX4, PAX6, PCBD1, PCNT, PCYT1A, PDCD1, PDE4D, PDX1, PEX1, PEX10, PEX6, PI4KA, PIK3R1, PLAAT3, PLAGL1, PLCD1, PLIN1, PNPLA2, PNPLA6, POC1A, POLA1, POLD1, POLG, POLG2, POLR3A,
PPARG, PPIB, PPP1R15B, PPP1R3A, PPP2R5C, PRKACA, PRKAR1A, PROK2, PRSS1, PRSS2, PSMB8, PSTPIP1, PTF1A, PTPN1, PTRH2, PWAR1, PWRN1, RABL3, RAC1, RETN, RFC2, RFX6, RNASEH2A, RNASEH2B, RNASEH2C,
RNU6ATAC, RNU7-1, RRM2B, RTEL1, RTL1, SAMHD1, SARS2, SBDS, SCAPER, SCLT1, SDCCAG8, SEMA4D, SIM1, SIN3A, SLC12A3, SLC19A2, SLC25A4, SLC29A3, SLC2A2, SLC30A8, SLC37A4, SLC40A1, SLC5A1, SLC5A2, SMAD4,
SMPD4, SNORD115-1, SNORD116-1, SNRPN, SPI1, SPINK1, SPOUT1, STAT1, STAT3, STOX1, STUB1, STX1A, TBL2, TCF4, TCF7L2, TERC, TERT, TFR2, THRB, TIMMDC1, TINF2, TKT, TLR8, TMEM126B, TMEM270,
TP53, TREX1, TRIM32, TRMT10A, TRMT5, TRPV6, TTC7A, TTC8, TTPA, TWNK, TYMS, UBR1, USB1, USP48, USP8, VPS37D, WAS, WDPCP, WFS1, WRAP53, WRN, WT1, XRCC4, YIPF5, ZBTB20,
ZFP57, ZFYVE26, ZMPSTE24, ZNF668, ZNF808, ZNRF3
